peptide antigen binding
Xenopus tropicalis, Gene Ontology annotations

Binding to an antigen peptide.

Identifier: GO:0042605
Parent terms: is a antigen binding; is a peptide binding
Aspect: molecular function
Evidence codes: IBA biological aspect of ancestor

Genes annotated directly: enables, IBA (6):
mhc2-daa, mhc2-dma, LOC105948244, LOC108645255, mhc2-dab, mhc2-dcb
